Phenotype: extracellular matrix constituent secretion
Species: Danio rerio
Database: ZFIN single-gene phenotypes, by affected structure or process
Description: The controlled release of molecules that form the extracellular matrix, including carbohydrates and glycoproteins by a cell.
Identifier: GO:0070278
Synonyms: ECM constituent secretion; ECM secretion
Parent terms: is a secretion by cell; part of extracellular matrix organization
Aspect: biological process

Genes whose perturbation gives this phenotype (3):
- creb3l2 (cAMP responsive element binding protein 3 like 2): (decreased process quality) creb3l2<m662/m662> (AB) ZDB-PUB-110713-27
- sec13 (SEC13 homolog, nuclear pore and COPII coat complex component): (disrupted) sec13<sq198/sq198> (AB) ZDB-PUB-120529-7
- sec24d (SEC24 homolog D, COPII coat complex component): (decreased occurrence) sec24d<m606/m606> (AB) ZDB-PUB-100511-10
